Organism: Homo sapiens
Source: Harmonizome dataset Kinase Library Serine Threonine Kinome Atlas
Set type: kinase
Association: substrate-kinase associations from high-thorughput phosphoproteomics data
Measurement: protein phosphorylation by PSPA

Genes (100):
RASSF1 PDE3A PDE3B SCAF1 PLXNB1 KMT2A CACNA1C RIPOR2 ZBTB44 PPP1R10 RPTOR IRS1 KATNA1 DNTTIP1 UBE2O LEMD2 LARP1 KIF2A KIF2C SGO1 KAT5 EIF4G1 MKI67 TRA2A TP53RK
SON GAS7 SMCHD1 DMXL1 RASAL2 IRAG1 CASKIN2 LTF SNUPN FRMD4B PELI1 PAK5 PAK6 PAK4 PRICKLE3 FIGNL1 PALB2 SACK1E MYO7B SOX9 SRSF2 PIGB P2RY2 GPR161 CTDSPL2
SRBD1 KNL1 DSN1 TP53BP1 GRK7 HSD17B11 HDAC8 GABRB1 GABRB3 RNF111 NOP2 DUOX1 CAMK2G MIDEAS EPB41L2 PYGO2 DOCK5 PPHLN1 CDCA2 CHERP KCNN2 ATRX ANKRD33B GTF3C1 SRRM2
ARHGAP23 RALA KCNK12 MAP4K3 MAP4K2 RBM15B NOLC1 POLR1E OSBPL10 SETD2 NUMA1 CDC25A CDC25B LIMK2 KCNK9 KCNK3 PITPNB CLK3 PRP4K BAG6 LOC113230 INCENP NOP56 KCNJ16 SPN

Set: MNK2
MAP kinase interacting serine/threonine kinase 2. This gene encodes a member of the calcium/calmodulin-dependent protein kinases (CAMK) Ser/Thr protein kinase family, which belongs to the protein kinase superfamily. This protein contains conserved DLG (asp-leu-gly) and ENIL (glu-asn-ile-leu) motifs, and an N-terminal polybasic region which binds importin A and the translation factor scaffold protein eukaryotic initiation factor 4G (eIF4G). This protein is one of the downstream kinases activated by mitogen-activated protein (MAP) kinases. It phosphorylates the eukaryotic initiation factor 4E (eIF4E), thus playing important roles in the initiation of mRNA translation, oncogenic transformation and malignant cell proliferation. In addition to eIF4E, this protein also interacts with von Hippel-Lindau tumor suppressor (VHL), ring-box 1 (Rbx1) and Cullin2 (Cul2), which are all components of the CBC(VHL) ubiquitin ligase E3 complex. Multiple alternatively spliced transcript variants have been found, but the full-length nature and biological activity of only two variants are determined. These two variants encode distinct isoforms which differ in activity and regulation, and in subcellular localization. [provided by RefSeq, Aug 2011] (NCBI Entrez Gene Database, 2872)
